# mesonephric tubule formation

Organism: Macaca mulatta
Source: Gene Ontology annotations
Aspect: biological process
Evidence codes: IEA electronic annotation

The developmental process pertaining to the initial formation of a mesonephric tubule from unspecified parts. A mesonephric tubule is an epithelial tube that is part of the mesonephros.

Genes annotated directly (1):
- SIX1 (SIX homeobox 1): involved in, IEA

Further genes annotated to more specific terms (4):
- NOG (noggin)
- GREM1 (gremlin 1, DAN family BMP antagonist)
- OSR1 (odd-skipped related transcription factor 1)
- GATA3 (GATA binding protein 3)

Identifier: GO:0072172
Parent terms: is a nephron tubule formation; part of mesonephric tubule morphogenesis
Child terms with annotated genes: ureteric bud formation (3); specification of mesonephric tubule identity (1)
